PMC10539950__F2
Homo sapiens, Harmonizome dataset PFOCR Pathway Figure Associations 2024

Innate immune signalling in response to cytosolic DNA and DNA damage (Pathway Figure Optical Character Recognition, )

Study: PMC10539950
Link: https://pfocr.wikipathways.org/figures/PMC10539950__F2.html
Set type: pathway
Association: protein-pathway associations extracted from figures in published literature
Measurement: association by literature curation

Genes (10):
- IRF3 (interferon regulatory factor 3)
- CCL20 (C-C motif chemokine ligand 20)
- RELB (RELB proto-oncogene, NF-kB subunit)
- IFI16 (interferon gamma inducible protein 16)
- TBK1 (TANK binding kinase 1)
- ATM (ATM serine/threonine kinase)
- TRAF6 (TNF receptor associated factor 6)
- CCL5 (C-C motif chemokine ligand 5)
- CGAS (cyclic GMP-AMP synthase)
- CXCL10 (C-X-C motif chemokine ligand 10)
